# triglyceride metabolic process

Organism: Schizosaccharomyces pombe
Source: Gene Ontology annotations
Aspect: biological process
Evidence codes: IEA electronic annotation

The chemical reactions and pathways involving triglyceride, any triester of glycerol. The three fatty acid residues may all be the same or differ in any permutation. Triglycerides are important components of plant oils, animal fats and animal plasma lipoproteins.

Genes annotated directly (3):
- ptl1 (triacylglycerol lipase Ptl1): involved in, IEA
- ptl2 (triacylglycerol lipase): involved in, IEA
- ptl3 (triacylglycerol lipase): involved in, IEA

Further genes annotated to more specific terms (8):
ayr1 dga1 ice2 mgl1 ned1 plh1 SPOM_SPAC57A10.08C vps66

Identifier: GO:0006641
Synonyms: triacylglycerol metabolic process; triacylglycerol metabolism; triglyceride metabolism
Parent terms: is a acylglycerol metabolic process
Child terms with annotated genes: triglyceride mobilization (4); triglyceride biosynthetic process (4); triglyceride catabolic process (4)
